Organism: Homo sapiens
Source: Gene Ontology annotations
Aspect: biological process
Evidence codes: IEA electronic annotation; ISS sequence or structural similarity

Genes annotated directly (1):
- RFTN1 (raftlin, lipid raft linker 1): involved in, ISS; IEA

Further genes annotated to more specific terms (2):
ATP1B1, CD24

GO term: protein transport into membrane raft
The directed movement of a protein into a membrane raft. Membrane rafts are small (10-200 nm), heterogeneous, highly dynamic, sterol- and sphingolipid-enriched membrane domains that compartmentalize cellular processes.
Identifier: GO:0032596
Synonyms: protein translocation into membrane raft; protein transport into lipid raft
Parent terms: is a protein transport within lipid bilayer; is a establishment of protein localization to membrane; is a protein localization to membrane raft
Child terms with annotated genes: B cell receptor transport into membrane raft (1); protein transport into plasma membrane raft (1)
